Organism: Homo sapiens
Source: ChEA3 tissue library, heart
Content: genes co-expressed with the factor in samples of this tissue

Co-expressed genes (300):
H2BC26, AC069368.3, SPRYD4, RPL21, MTND1P10, TRIM73, ZNF555, IFT22, LPAL2, RIMKLA, AP4S1, GNE, SPN, RACK1, ZNF264, IRAK1BP1, ELMOD3, POMT2, TP53INP1, VGLL4, MLKL, DEMA1, SMIM7, ACOX1, MKRN1,
IFT56, IFT80, TNFAIP8, AVL9, ZCCHC8, FUT6, HENMT1, FAM131A, PEX26, MARVELD3, WBP2NL, PPP1R26P4, NDST4, HCAR1, TTL, PSPN, SLC39A4, ZSCAN2, ZNF626, GPR63, RP11-80H5.5, ZNF8, GNAI3, CEACAM22P, PRAM1,
ACTR3C, CARF, PDZD9, MAGEA11, OR51E2, CTB-23I7.3, PTH2R, OR10J8P, RP4-675G8.3, MSNP1, RP11-618I10.4, PHOX2B, ZNF679, RP11-546B8.3, ATP6V0CP1, NPM1P24, USP17L6P, ZNF157, RP11-339A11.1, RP11-561N12.6, PSG11, WTAPP1, STK32A, ARHGAP42P5, ARL5C,
LA16C-431H6.6, RP11-570L14.1, RP13-644M16.4, ATAD3C, CSF3R, AC004813.1, LRRC69, STMND1, RUNDC3A, RPE, CDC20B, RSBN1L, SFTPB, RP11-10G12.2, POU2AF1, UNKL, SPDYE3, SIRPB1, CCDC66, PALB2, RP11-849H4.2, BRME1, ALKBH2, OSBPL10, SDSL,
MYO5C, NGLY1, IPO11, NPHS2, PSMG4, RP11-551L14.4, ZNF468, MISO1, NOL11, RP11-480I12.9, ZNF506, C10orf67, MKNK1, MEGF9, AFG2A, SLC4A1, HDDC3, GCC2, SLC1A6, ZNHIT3, HUS1, NARF, TMEM52B, FBXL20, ZNF200,
SEH1L, AHI1, PARP8, SCLY, GPR65, OGFR, LILRA2, FRS3, TROAP, NKAP, CDAN1, FHIP1A, ETNK2, PSMA6, CAMK1, UNC80, COX11, ANKRD42, TVP23C, GPR183, CERS5, RPAIN, PIK3CD, PCNX4, NANS,
GATAD1, ZNF767P, TSLIG1, SLC25A23, XPNPEP3, CYB561A3, ZBTB7B, ING1, RP11-10O17.1, MOSPD2, RNASET2, BMERB1, DDX23, KAT14, ITGB2, ZNF813, ARHGAP28, DTX4, CPEB1, CCDC12, SNX11, RBM8A, SCUBE1, ATPAF2, MTAP,
ZBED5, LRCH3, ZNF808, SNCA, RP11-80H18.3, EP400P1, GIMAP1, NXN, MRTO4, ABCB5, NEDD4, CHMP1B, MGAM, WDR90, WDR73, ARHGAP22, RP11-701H24.9, RAB32, DPPA4, ARHGEF40, MTG2, ZNF253, ZNF471, TMEM41B, RASGRP3,
FKBP11, SPC25, NLK, CCNB3P1, GAREM1, PIK3AP1, SNHG32, MUC13, SEMA6B, NOP56, NUDT12, ZNF566, CAMK1G, PANK2, CBL, LSM7, BLOC1S6, COQ5, SETP5, CSKMT, HMGN1P14, MTND5P12, RP11-478C6.1, CTD-2554C21.1, TAF1L,
RP11-526A4.1, GBP1P1, SCUBE2, CTD-2006C1.13, ADRB2, ZNF324B, H2BC6, AD000671.6, RP11-475E11.9, DHX36, AGTR2, SCRT1, CCNB1IP1, H2BC8, GCM1, DNAJB5P1, DCUN1D1, PPM1N, COQ7, DBP, MX1, IER5, C19orf48P, ZSCAN23, PCDHB1,
NEIL3, CTC-454I21.3, TMC5, USP33, HLA-F, RANBP1, H4C15, PHF20L1, RBMX, BLTP3A, PPM1B, RFESD, NIN, SLC9B1, GSG1, RETN, TLNRD1, TSSC2, RP11-43P5.1, TMEM45B, AHSP, CLDND2, SEPTIN7P9, SNHG33, H3C10,
MTBP, DCAF16, TEN1, ARIH2OS, PSEN1, PTCH1, VPS35L, ZNF439, UBAP2, EEF1A1P4, UST, ADPGK, AC104389.1, TMEM123, GALK2, PM20D2, RP11-358L22.2, MZB1, EIF4A2, CNBD2, PMS2P7, RP11-93O17.2, SGO2, SUMO2P17, TUBA5P

Transcription factor: CDC5L (cell division cycle 5 like)
